Protein digestion and absorption
Rattus norvegicus, miEAA, KEGG mature

microRNAs (2):
rno-miR-1-3p, rno-miR-29b-3p
